ATP6V1E2 (Homo sapiens): relations recorded in MSigDB transcription factor motif sets

ATP6V1E2 has its expression controlled by NF1; REPIN1; SMAD1; SMAD3; SMAD4; TFCP2.